autosomal dominant distal hereditary motor neuronopathy 14
Caenorhabditis elegans, Alliance of Genome Resources disease annotations

An autosomal dominant distal hereditary motor neuronopathy that has material basis in heterozygous mutation in the DCTN1 gene on 2p13.1.

Identifier: DOID:0111202
Synonyms: DHMN7B; distal hereditary motor neuronopathy, Harding type VIIB; distal hereditary motor neuronopathy type 7B; distal hereditary motor neuronopathy, type VIIB; distal hereditary motor neuropathy, Harding type VIIB; distal hereditary motor neuropathy type VIIB
Parent terms: is a autosomal dominant distal hereditary motor neuronopathy
Evidence codes: IEA electronic annotation

Associated genes (1):
- dnc-1 (Dynactin subunit 1;Dynein associated protein domain-containing protein): implicated via orthology, IEA based on DCTN1 (Hsa)
